Set: atrophic rhinitis
Species: Homo sapiens
Database: Harmonizome dataset DISEASES Text-mining Gene-Disease Association Evidence Scores
Description: A rhinitis which involves inflammation of the nose characterised by atrophy of nasal mucosa including the glands, turbinate bones, and the nerve elements supplying the nose that is caused by heredity factors, endocrine imbalance, nutritional deficiency, bacterial infection and autoimmune issues. (Human Disease Ontology, DOID_4731)
Set type: disease
Association: gene-disease associations from automated text-mining of biomedical literature
Measurement: association by text-mining

Genes (34):
ARHGEF25, UCHL1, EXT1, MINK1, DCXR, IFI30, CD79A, PTK2B, MRPL49, TOX, SP7, FLCN, GUSB, VASP, NFATC1, EEF2, PIK3C2A, MCM8, ALLC, BGN, TSPO, MTR, LYZ, PIDD1, FLG,
SOCS3, TNF, SAA1, DHFR, CBS, GHRH, CALCA, AMH, STAT1
